Organism: Rattus norvegicus
Source: miEAA, GO Annotations indirect mature

microRNAs (2):
rno-miR-7a-5p, rno-miR-327

microRNA set: phosphate ion uniporter activity (GO:0140787)
